PARD3B (Homo sapiens): relations recorded in curated interaction databases

PARD3B interacts with BICD2 (BioGRID) [PMID 28718761]; CASK (BioGRID) [PMID 30217970]; CEP250 (BioGRID) [PMID 23443559]; CIB2 (BioGRID) [PMID 33961781]; CTNNB1 (BioGRID) [PMID 34079125]; EZH2 (BioGRID) [PMID 27634302]; GAA (BioGRID) [PMID 30217970]; H1-5 (IntAct/BioGRID) [PMID 30021884]; HNF4A (BIND) [PMID 14988562]; HNRNPL (BioGRID) [PMID 28611215]; INSC (HPRD) [PMID 16458856]; KLHL13 (BioGRID) [PMID 33961781]; LZTR1 (BioGRID) [PMID 33961781]; MARK2 (BioGRID) [PMID 30217970]; NPTXR (BioGRID) [PMID 33961781]; PARD3 (BioGRID) [PMID 34079125]; PARD6B (HPRD) [PMID 12234671]; PGP (BioGRID) [PMID 33961781]; PKHD1 (BioGRID) [PMID 34079125]; PPP3CA (BioGRID) [PMID 33961781]; PPP3CB (BioGRID) [PMID 33961781]; PPP3CC (BioGRID) [PMID 33961781]; PRP4K (IntAct/BioGRID) [PMID 30021884]; RBM5 (BioGRID) [PMID 30217970]; RHOA (BioGRID) [PMID 31871319].
PARD3B interacts with RHOB (BioGRID) [PMID 31871319, 34079125]; RHOC (BioGRID) [PMID 31871319]; RPS6KA1 (BioGRID) [PMID 30726710]; SFN (IntAct/BioGRID) [PMID 15778465, 36931259]; SMURF1 (BIND) [PMID 15761153]; SNRPB (BioGRID) [PMID 35271311]; SNRPC (BioGRID) [PMID 35271311]; SNRPD2 (BioGRID) [PMID 35271311]; SNRPF (BioGRID) [PMID 35271311]; SUZ12 (BioGRID) [PMID 27634302]; TREX2 (BioGRID) [PMID 33961781]; TRIM25 (BioGRID) [PMID 29117863]; VIRMA (BioGRID) [PMID 29507755]; YWHAB (IntAct/BioGRID) [PMID 36931259]; YWHAE (IntAct/BioGRID) [PMID 30217970, 36931259]; YWHAG (IntAct/BioGRID/HPRD) [PMID 15324660, 36931259]; YWHAH (IntAct/BioGRID) [PMID 36931259]; YWHAQ (IntAct/BioGRID) [PMID 36931259]; YWHAZ (IntAct/BioGRID) [PMID 36931259]; ZRANB1 (BioGRID) [PMID 35944360].
PARD3B is in a complex with PARD6A (CORUM) [PMID 11260256]; PRKCI (CORUM) [PMID 11260256].